Disease: Palmoplantar Keratosis
Species: Homo sapiens
Database: DisGeNET, all sources
UMLS: C0022596
Class: Disease or Syndrome

Score 0.3 or more (2):
- GJB6 (gap junction protein beta 6)
- TAT (tyrosine aminotransferase)

Score 0.1 to 0.3 (29):
- KRT9 (keratin 9)
- CTSC (cathepsin C)
- GJB2 (gap junction protein beta 2)
- GJA1 (gap junction protein alpha 1)
- KRT1 (keratin 1)
- DSG1 (desmoglein 1)
- KRT14 (keratin 14)
- AKT1 (AKT serine/threonine kinase 1)
- DKC1 (dyskerin pseudouridine synthase 1)
- KDSR (3-ketodihydrosphingosine reductase)
- HPGD (15-hydroxyprostaglandin dehydrogenase)
- HRAS (HRas proto-oncogene, GTPase)
- KRT5 (keratin 5)
- KRT10 (keratin 10)
- KRT16 (keratin 16)
- KRT17 (keratin 17)
- KRT83 (keratin 83)
- PIK3CA (phosphatidylinositol-4,5-bisphosphate 3-kinase catalytic subunit alpha)
- PLEC (plectin)
- PTEN (phosphatase and tensin homolog)
- NECTIN1 (nectin cell adhesion molecule 1)
- TERT (telomerase reverse transcriptase)
- TGM1 (transglutaminase 1)
- AAAS (aladin WD repeat nucleoporin)
- PIGL (phosphatidylinositol glycan anchor biosynthesis class L)
- MBTPS2 (membrane bound transcription factor peptidase, site 2)
- FERMT1 (FERM domain containing kindlin 1)
- COG6 (component of oligomeric golgi complex 6)
- SDR9C7 (short chain dehydrogenase/reductase family 9C member 7)

Score below 0.1, mostly text-mined (8):
SERPINB7 RSPO1 DSP KRT6A PKP1 RARA SNAP29 SLURP1
